Organism: Bos taurus
Source: Gene Ontology annotations
Aspect: cellular component
Evidence codes: IBA biological aspect of ancestor; IDA direct assay; IEA electronic annotation

Genes annotated directly (5):
- RIMS1 (regulating synaptic membrane exocytosis 1): is active in, IBA
- ERC2 (ELKS/RAB6-interacting/CAST family member 2): is active in, IBA
- CTBP2 (C-terminal binding protein 2): is active in, IDA (part of photoreceptor ribbon synapse) PMID:11163272
- PPFIA3 (PTPRF interacting protein alpha 3): is active in, IEA
- OSBPL2 (oxysterol binding protein like 2): is active in, IEA

Further genes annotated to more specific terms (1):
PCLO

GO term: presynaptic active zone cytoplasmic component
A specialized region below the presynaptic membrane, characterized by electron-dense material, a specialized cytoskeletal matrix and accumulated (associated) synaptic vesicles.
Identifier: GO:0098831
Synonyms: cortex of presynaptic active zone; presynaptic zone cortex
Parent terms: is a cell cortex region; part of presynaptic active zone
Child terms with annotated genes: cytoskeleton of presynaptic active zone (1)
